Organism: Macaca mulatta
Source: Gene Ontology annotations
Aspect: cellular component
Evidence codes: IEA electronic annotation

Genes annotated directly (3):
- FBXO7 (F-box protein 7): located in, IEA
- HERPUD1 (homocysteine inducible ER protein with ubiquitin like domain 1): located in, IEA
- ATF4 (activating transcription factor 4): located in, IEA

GO term: Lewy body core
The center portion of a Lewy body. In Parkinson's disease, it contains a matted meshwork of filaments.
Identifier: GO:1990037
Parent terms: is a cellular anatomical structure; part of Lewy body
